alkylbase DNA N-glycosylase activity
Macaca mulatta, Gene Ontology annotations

Catalysis of the reaction: DNA with alkylated base + H2O = DNA with abasic site + alkylated base. This reaction is the hydrolysis of DNA by cleavage of the N-C1' glycosidic bond between the target damaged DNA base and the deoxyribose sugar to remove an alkylated base, leaving an apyrimidinic or apurinic site.

Identifier: GO:0003905
Synonyms: alkylbase DNA glycosidase activity; DNA-3-methyladenine glycosidase II activity
Parent terms: is a DNA N-glycosylase activity
Aspect: molecular function
Evidence codes: IBA biological aspect of ancestor; IEA electronic annotation

Genes annotated directly (1):
- MPG (N-methylpurine DNA glycosylase): enables, IBA; IEA
